Galloway-Mowat syndrome 5
Xenopus tropicalis, Alliance of Genome Resources disease annotations

A Galloway-Mowat syndrome that has material basis in homozygous mutation in the TPRKB gene on chromosome 2p13.

Identifier: DOID:0080247
Synonyms: GAMOS5; TPRKB-RELATED DISORDER
Parent terms: is a Galloway-Mowat syndrome
Evidence codes: IEA electronic annotation

Associated genes (1):
- tprkb (TP53RK binding protein): implicated via orthology, IEA based on TPRKB (Hsa)
